# elastin metabolic process

Organism: Mus musculus
Source: Gene Ontology annotations
Aspect: biological process
Evidence codes: IMP mutant phenotype

The chemical reactions and pathways involving elastin, a glycoprotein which is randomly coiled and crosslinked to form elastic fibers that are found in connective tissue.

Genes annotated directly (2):
- Hif1a (hypoxia inducible factor 1, alpha subunit): involved in, IMP PMID:18037992
- Lep (leptin): acts upstream of or within, IMP PMID:23413430

Further genes annotated to more specific terms (3):
- Cela1 (chymotrypsin-like elastase family, member 1)
- Ctsl (cathepsin L)
- Mmp12 (matrix metallopeptidase 12)

Identifier: GO:0051541
Synonyms: elastin metabolism
Parent terms: is a glycoprotein metabolic process
Child terms with annotated genes: elastin catabolic process (3)
